# positive regulation of peptidyl-tyrosine autophosphorylation

Organism: Homo sapiens
Source: Gene Ontology annotations
Aspect: biological process
Evidence codes: IDA direct assay

Any process that activates or increases the frequency, rate or extent of peptidyl-tyrosine autophosphorylation.

Genes annotated directly (1):
- NRG1 (neuregulin 1): involved in, IDA PMID:15219672

Identifier: GO:1900086
Synonyms: positive regulation of tyrosine autophosphorylation; up regulation of peptidyl-tyrosine autophosphorylation; up regulation of tyrosine autophosphorylation; up-regulation of peptidyl-tyrosine autophosphorylation; up-regulation of tyrosine autophosphorylation; upregulation of peptidyl-tyrosine autophosphorylation
Parent terms: is a positive regulation of protein autophosphorylation; is a positive regulation of peptidyl-tyrosine phosphorylation; is a regulation of peptidyl-tyrosine autophosphorylation
Regulates: positively regulates peptidyl-tyrosine autophosphorylation
